# smooth muscle cell differentiation

Organism: Homo sapiens
Source: Harmonizome dataset GO Biological Process Annotations 2015
Set type: biological process

The process in which a relatively unspecialized cell acquires specialized features of a smooth muscle cell; smooth muscle lacks transverse striations in its constituent fibers and are almost always involuntary. (Gene Ontology, GO_0051145)

Genes (28):
- ACVR1 (activin A receptor type 1)
- AGT (angiotensinogen)
- BMP4 (bone morphogenetic protein 4)
- CTNNB1 (catenin beta 1)
- EDNRB (endothelin receptor type B)
- FGF10 (fibroblast growth factor 10)
- FOXF1 (forkhead box F1)
- GATA6 (GATA binding protein 6)
- HEY2 (hes related family bHLH transcription factor with YRPW motif 2)
- MEF2C (myocyte enhancer factor 2C)
- MESP1 (mesoderm posterior bHLH transcription factor 1)
- MRTFA (myocardin related transcription factor A)
- MRTFB (myocardin related transcription factor B)
- MYOCD (myocardin)
- NFATC3 (nuclear factor of activated T cells 3)
- NFATC4 (nuclear factor of activated T cells 4)
- NTF3 (neurotrophin 3)
- PITX2 (paired like homeodomain 2)
- SIX1 (SIX homeobox 1)
- SMARCA2 (SWI/SNF related BAF chromatin remodeling complex subunit ATPase 2)
- SMARCA4 (SWI/SNF related BAF chromatin remodeling complex subunit ATPase 4)
- SOX9 (SRY-box transcription factor 9)
- SRF (serum response factor)
- TBX18 (T-box transcription factor 18)
- TMEM204 (transmembrane protein 204)
- TSHZ3 (teashirt zinc finger homeobox 3)
- WNT4 (Wnt family member 4)
- WNT7B (Wnt family member 7B)

Link: http://amigo.geneontology.org/amigo/term/GO:0051145
